# histone demethylase activity

Organism: Xenopus laevis
Source: Gene Ontology annotations
Aspect: molecular function
Evidence codes: IEA electronic annotation; ISS sequence or structural similarity

Catalysis of the removal of a methyl group from a histone.

Genes annotated directly (3):
- jmjd6.L (jumonji domain containing 6 L homeolog): enables, ISS
- jmjd6.S (jumonji domain containing 6 S homeolog): enables, ISS
- kdm6a.S (lysine demethylase 6A S homeolog): enables, IEA

Further genes annotated to more specific terms (21):
- jmjd1c.S (jumonji domain containing 1C S homeolog)
- kdm1a.L (lysine (K)-specific demethylase 1A L homeolog)
- kdm2b.L (lysine (K)-specific demethylase 2B L homeolog)
- kdm5c.S (lysine demethylase 5C S homeolog)
- riox1.L (ribosomal oxygenase 1 L homeolog)
- kdm6b.S (lysine (K)-specific demethylase 6B S homeolog)
- kdm5b.S (lysine demethylase 5B S homeolog)
- kdm2a.L (lysine (K)-specific demethylase 2A L homeolog)
- kdm1b.L (lysine (K)-specific demethylase 1B L homeolog)
- kdm3b.S (lysine (K)-specific demethylase 3B S homeolog)
- kdm6b.L (lysine (K)-specific demethylase 6B L homeolog)
- kdm4a.L (lysine (K)-specific demethylase 4A L homeolog)
- jmjd1c.L (jumonji domain containing 1C L homeolog)
- kdm4c.L (lysine (K)-specific demethylase 4C L homeolog)
- kdm4a.S (lysine (K)-specific demethylase 4A S homeolog)
- kdm5a.L (lysine demethylase 5A L homeolog)
- kdm3a.L (lysine (K)-specific demethylase 3A L homeolog)
- kdm3a.S (lysine (K)-specific demethylase 3A S homeolog)
- kdm5c.L (lysine demethylase 5C L homeolog)
- kdm4c.S (lysine (K)-specific demethylase 4C S homeolog)
- kdm3b.L (lysine (K)-specific demethylase 3B L homeolog)

Identifier: GO:0032452
Parent terms: is a protein demethylase activity; is a histone modifying activity
Child terms with annotated genes: histone H3 demethylase activity (24); histone H4 demethylase activity (2)
